Organism: Caenorhabditis elegans
Source: Alliance of Genome Resources disease annotations
Evidence codes: IEA electronic annotation

Associated genes (2):
- ocr-4 (Ion transport domain-containing protein): implicated via orthology, IEA based on TRPV4 (Hsa)
- osm-9 (Ion transport domain-containing protein): implicated via orthology, IEA based on TRPV4 (Hsa)

Disease: spondylometaphyseal dysplasia Kozlowski type
A spondylometaphyseal dysplasia characterized by vetebral platyspondyly and overfaced pedicles, scoliosis, and mild metaphyseal abnormalities in the pelvis that has material basis in heterozygous mutation in the TRPV4 gene on chromosome 12q24.11.
Identifier: DOID:0111554
Synonyms: dysmorphism arthrogryposis skeletal maturation advanced; Jequier-Kozlowski syndrome; skeletal dysplasia Jequier-Kozlowski type; SMDK; SMD, Kozlowski Type
Parent terms: is a autosomal dominant disease; is a spondylometaphyseal dysplasia
